Gene list: KRT77
Species: Homo sapiens
Database: Harmonizome dataset Pathway Commons Protein-Protein Interactions
Description: keratin 77, type II. Keratins are intermediate filament proteins responsible for the structural integrity of epithelial cells and are subdivided into epithelial keratins and hair keratins. This gene encodes an epithelial keratin that is expressed in the skin and eccrine sweat glands. The type II keratins are clustered in a region of chromosome 12q13.[provided by RefSeq, Jun 2009] (NCBI Entrez Gene Database, 374454)
Link: http://www.ncbi.nlm.nih.gov/gene/374454
Set type: interacting protein
Association: protein-protein associations from low-throughput or high-throughput protein-protein interaction data
Measurement: association by data aggregation

Genes (1005):
AAK1, AAMP, AARS1, ABAT, ABCD3, ABCF1, ACAA1, ACACA, ACAD9, ACADM, ACAT1, ACLY, ACO2, ACOT8, ACOX1, ACTA2, ACTB, ACTBL2, ACTC1, ACTL6A, ACTN1, ACTN4, AGL, AGO1, AGO2,
AGRN, AHCY, AHNAK, AHSA1, AIFM1, AIMP1, AIMP2, ALB, ALDH1B1, ALDH2, ALDH3A2, ALDH9A1, ALDOA, ALDOC, ALYREF, AMPD1, ANAPC1, ANK2, ANKFY1, ANP32A, ANP32B, ANXA1, ANXA2, ANXA4, ANXA7,
AP2A1, AP2B1, AP2M1, AP3D1, APEX1, APOB, APOBEC3B, ARF1, ARFGEF2, ARG1, ARHGAP1, ARPC4, ASAH1, ASNS, ATG13, ATG16L1, ATG3, ATG4B, ATG7, ATIC, ATP2A2, ATP5F1A, ATP5F1B, ATP5F1C, ATP5MG,
ATP5PO, ATP6V1G2, AURKA, AURKB, AZGP1, AZI2, BAG4, BCAP31, BCKDHA, BCL2L2-PABPN1, BLMH, BMP2K, BRIX1, BUB3, BZW1, C18orf32, C1QBP, CAD, CALCOCO2, CALML5, CALR, CAMK1D, CAMK2D, CAMK2G, CAMKK2,
CAND1, CANX, CAPRIN1, CAPZB, CARM1, CASP14, CAT, CAVIN1, CBR1, CBR3, CCNT1, CCT2, CCT3, CCT4, CCT6A, CCT7, CCT8, CDC5L, CDC73, CDK2, CDK3, CDK4, CDK5, CDSN, CFL1,
CHLSN, CHMP2A, CHTOP, CIRBP, CKAP4, CKB, CLIC1, CLTC, CLTCL1, CNDP2, COL8A1, COPA, COPB1, COPB2, COPE, COPG1, CORO1C, COXFA4, CPAP, CPNE7, CPSF6, CRK, CRKL, CS, CSE1L,
CSNK2A1, CSTA, CSTB, CTPS1, CTSA, CTSD, CTTN, CUL3, CUL5, CUL9, CYLD, CYP2C8, CYP4Z2P, DAGLB, DAP3, DARS1, DAZAP1, DCD, DCPH1, DCUN1D1, DDB1, DDOST, DDR1, DDX1, DDX17,
DDX20, DDX21, DDX24, DDX3X, DDX41, DDX5, DGAT2L7P, DHX15, DHX29, DHX30, DHX36, DHX9, DLAT, DLD, DLST, DNAJA1, DNAJA2, DNAJB1, DNAJC10, DNAJC13, DNM1L, DOK1, DOK7, DPF2, DSC1,
DSC2, DSG1, DSG4, DSP, DST, DTD1, DUT, DYNC1H1, DYNC1I2, DYNC1LI1, DYNC1LI2, DYNLL1, EBNA1BP2, ECH1, ECPAS, EEA1, EEF1A1, EEF1A2, EEF1B2, EEF1D, EEF1G, EEF2, EFTUD2, EGFR, EIF2AK2,
EIF3A, EIF3B, EIF3C, EIF3D, EIF3E, EIF3F, EIF3G, EIF3H, EIF3I, EIF3L, EIF4A1, EIF4G1, EIF4G3, EIF5A, EIF5A2, ELAVL1, ENO1, ENO2, EPDR1, EPPK1, EPRS1, ESYT1, ETFA, EWSR1, EXOSC10,
EXOSC3, EXOSC9, EZR, F7, FAM120A, FAM91A1, FASN, FAU, FBXO22, FER, FERMT2, FIS1, FKBP1A, FKBP4, FLCN, FLG, FLG2, FLII, FLNA, FLNB, FLNC, FNIP1, FOXK1, FOXK2, FOXO3,
FTO, FTSJ3, FUS, FYCO1, G3BP1, G3BP2, G6PD, GABARAP, GABARAPL1, GABARAPL2, GAK, GANAB, GAPDH, GARS1, GART, GCN1, GEMIN4, GEMIN5, GFAP, GGH, GLO1, GM2A, GMPS, GNL3, GOLGA2,
GOLGB1, GOT1, GPC6, GPI, GPRC5A, GRWD1, GSK3A, GSK3B, GSN, GSTP1, GTF2I, GTF3C3, GTF3C4, GTPBP4, GUCY2F, GYG1, GYS1, H1-1, H1-10, H1-2, H2AC4, H2BC13, H2BC21, H4C6, HACD3,
HADHA, HADHB, HCFC1, HDAC1, HDAC6, HDHD5, HEBP1, HEBP2, HERC2, HK1, HMGB1, HNRNPA0, HNRNPA1, HNRNPA2B1, HNRNPA3, HNRNPAB, HNRNPC, HNRNPCL1, HNRNPD, HNRNPDL, HNRNPF, HNRNPH1, HNRNPH2, HNRNPH3, HNRNPK,
HNRNPL, HNRNPM, HNRNPR, HNRNPU, HNRNPUL1, HNRNPUL2, HPRT1, HRNR, HSD17B10, HSD17B4, HSP90AA1, HSP90AA2P, HSP90AB1, HSP90AB2P, HSP90B1, HSPA1B, HSPA1L, HSPA4, HSPA4L, HSPA5, HSPA6, HSPA7, HSPA8, HSPA9, HSPB1,
HSPD1, HSPE1, HSPH1, HTATSF1, HUWE1, HYOU1, IARS1, IDH1, IDH2, IDS, IGF2BP1, IGF2BP3, IGHG2, IGHM, IGKV1-5, IKBKE, ILF2, ILF3, IMPDH2, INPP4B, IPO5, IPO7, IQGAP1, IQSEC1, IRGQ,
ITGB4, JUP, KARS1, KBTBD6, KCNH2, KEAP1, KHSRP, KLB, KLHL12, KPNB1, KRT1, KRT10, KRT13, KRT14, KRT15, KRT16, KRT17, KRT18, KRT19, KRT2, KRT24, KRT3, KRT31, KRT33B, KRT35,
KRT4, KRT5, KRT6A, KRT6B, KRT6C, KRT7, KRT71, KRT73, KRT75, KRT76, KRT78, KRT8, KRT80, KRT82, KRT85, KRT9, KTN1, KYAT3, KYNU, LAMB2, LANCL1, LARP1, LARP4B, LARS1, LDHA,
LETM2, LGALS3BP, LGALS7B, LGMN, LGR4, LIMA1, LIN7A, LMNA, LONP1, LRPPRC, LRRC15, LRRC47, LSM2, LUC7L2, LYAR, LYZ, MAP1A, MAP1B, MAP1LC3B, MAP1S, MAP3K11, MAPK14, MAPK8, MARK1, MARK2,
MARK3, MARK4, MARS1, MATR3, MCCC2, MCM3, MCM5, MDH2, MDN1, MED14, MELK, MET, MIF, MLEC, MMP2, MOGS, MOV10, MPP2, MRE11, MSH6, MTHFD1, MTPN, MTREX, MVP, MYBBP1A,
MYH10, MYH2, MYH4, MYH9, MYL6, NACA, NAP1L1, NAP1L4, NAT10, NBR1, NCBP1, NCOA7, NEDD4, NEK9, NFKB1, NFKBIL1, NHERF1, NIF3L1, NIP7, NIPSNAP1, NIPSNAP2, NME1, NME2, NOC3L, NOM1,
NONO, NOP2, NPEPPS, NPM1, NQO2, NSDHL, NSMAF, NSUN2, NUAK1, NUCLEOLIN, NUDT1, NUDT21, NUMA1, NUP210, NUP214, NUP88, NXF1, OPA1, OTUB1, OTUB2, OXSR1, P4HB, PA2G4, PABPC1, PABPC4,
PABPN1, PACS1, PAICS, PAIP2, PCBD1, PCBP1, PCBP2, PCK2, PCMT1, PCNA, PDCD6, PDHB, PDIA3, PDIA4, PDIA6, PDPK1, PDXK, PEBP1, PEF1, PFKL, PFKP, PFN1, PFN2, PGAM2, PGK1,
PGM2, PHB1, PHB2, PHGDH, PIGK, PIM1, PIP, PKLR, PKM, PKN1, PKN2, PKP1, PLCB3, PLEC, PLOD1, PLOD3, PLRG1, PLS3, POF1B, POLR1A, POLR1C, POLR2A, POLR2E, PPIA, PPL,
PPP1CC, PPP2CA, PPP2R1A, PPP2R1B, PPP2R2B, PPP2R2D, PPP3CB, PRDX1, PRDX2, PRDX3, PRDX4, PRDX6, PRKAA1, PRKAA2, PRKAB1, PRKAB2, PRKACA, PRKAG1, PRKAG2, PRKAR2A, PRKCA, PRKCD, PRKCI, PRKCSH, PRKDC,
PRMT1, PRMT5, PRPF19, PRPF38B, PRPF39, PRPF4, PRPF6, PRPF8, PRPH, PRRC2C, PRXL2A, PSMA2, PSMA4, PSMA5, PSMA6, PSMA7, PSMB1, PSMB2, PSMB4, PSMB5, PSMC1, PSMC2, PSMC3, PSMC4, PSMC5,
PSMC6, PSMD1, PSMD11, PSMD12, PSMD13, PSMD2, PSMD3, PSMD4, PSMD6, PSPC1, PTBP1, PTK2B, PUF60, PURA, PUS1, PWP1, PYGB, PYGL, QARS, QPCT, RAB10, RAB11FIP5, RAB15, RAB1A, RAB33B,
RAB39A, RAB7A, RACK1, RAD50, RAE1, RAN, RANBP2, RANBP6, RANGAP1, RAP2C, RARS1, RASSF5, RBBP4, RBBP6, RBBP7, RBM14, RBM28, RBM34, RBM39, RBM4B, RBMX, RBMXL2, RCBTB1, RCC2, RCN2,
RDX, RFC1, RFC2, RFC4, RNH1, RO60, RPA1, RPL10, RPL10A, RPL10L, RPL11, RPL12, RPL13, RPL13A, RPL14, RPL15, RPL17, RPL18, RPL18A, RPL19, RPL21, RPL22, RPL23, RPL23A, RPL24,
RPL26, RPL27, RPL27A, RPL28, RPL3, RPL30, RPL31, RPL34, RPL35A, RPL36, RPL37A, RPL38, RPL4, RPL5, RPL6, RPL7, RPL7A, RPL8, RPLP0, RPLP1, RPLP2, RPN1, RPN2, RPS10, RPS11,
RPS12, RPS13, RPS14, RPS15A, RPS16, RPS17, RPS18, RPS19, RPS2, RPS20, RPS21, RPS23, RPS24, RPS25, RPS26, RPS27, RPS28, RPS29, RPS3, RPS3A, RPS4X, RPS5, RPS6, RPS6KA1, RPS6KA3,
RPS6KA4, RPS6KA6, RPS7, RPS8, RPS9, RPSA, RPTN, RRBP1, RRP1, RSL1D1, RTCB, RTRAF, RUVBL1, RUVBL2, S100A11, S100A16, S100A8, S100A9, SACK1H, SAFB, SAFB2, SAMHD1, SARS1, SDHA, SDHB,
SEC22B, SEC23A, SEC23B, SEC24A, SEC24B, SEC24C, SEH1L, SERBP1, SERPINB12, SERPINB13, SERPINB2, SERPINB3, SERPINB4, SERPINH1, SF3A1, SF3B1, SF3B2, SF3B3, SF3B4, SFN, SFPQ, SGPL1, SHC1, SHMT1, SHMT2,
SIK2, SIK3, SIN3A, SLC16A1, SLC25A13, SLC25A3, SLC25A5, SLC25A6, SLC3A2, SMARCA4, SMARCB1, SMARCC1, SMARCC2, SMC1A, SMC2, SMC4, SNRNP200, SNRNP27, SNRNP40, SNRNP70, SNRPA, SNRPA1, SNRPB, SNRPB2, SNRPC,
SNRPD1, SNRPD2, SNRPD3, SNRPE, SNRPF, SNRPG, SPR, SPTAN1, SPTBN1, SQSTM1, SRP14, SRP9, SRPK1, SRRM2, SRRT, SRSF1, SRSF10, SRSF11, SRSF2, SRSF3, SRSF4, SRSF5, SRSF7, SSB, SSBP1,
SSR4, SSRP1, STAU1, STBD1, STIP1, STK10, STK3, STK33, STK4, STRAP, STRBP, SUB1, SUPT16H, SURF4, SYK, SYNCRIP, SYNE1, TAF15, TAGLN2, TANK, TARDBP, TARS1, TBC1D2B, TBK1, TBKBP1,
TCP1, TENM3, TEX10, TF, TFG, TGM1, TGM3, THOC2, THOC6, TIA1, TIAL1, TIMM44, TIMM50, TKT, TMC1, TMED10, TMED2, TMED9, TMEM160, TMX1, TNIK, TNK1, TNK2, TNPO1, TNPO2,
TNRC6B, TOP1, TP53BP1, TPI1, TPM1, TPR, TRA2A, TRAP1, TRIM21, TRIM25, TRIM28, TRIM45, TSLIG3A, TSR2, TTBK2, TTN, TUBA1A, TUBA1B, TUBA1C, TUBA3C, TUBA4A, TUBB, TUBB1, TUBB2A, TUBB3,
TUBB4B, TUFM, TUT4, TXN, U2AF1, U2AF2, U2SURP, UBA5, UBA52, UBC, UBE2L3, UGDH, ULK3, UNC80, UPF1, USP32, USP5, USP53, UTRN, VARS1, VCL, VCP, VDAC2, VIM, VPS45,
VSIG8, VTN, WBP2, WDR1, WDR11, WDR45B, WDR48, WDR5, WDR62, WDR77, XPNPEP3, XPO1, XPO5, XRCC5, XRCC6, XRN2, YAE1, YBEY, YBX1, YBX3, YTHDC2, YWHAB, YWHAE, YWHAG, YWHAQ,
YWHAZ, ZNF207, ZNF326, ZNF638, ZNFX1
